GO term: negative regulation of protein polyubiquitination
Species: Macaca mulatta
Database: Gene Ontology annotations
Description: Any process that stops, prevents or reduces the frequency, rate or extent of protein polyubiquitination.
Identifier: GO:1902915
Synonyms: down regulation of protein polyubiquitination; down regulation of protein polyubiquitinylation; down regulation of protein polyubiquitylation; down-regulation of protein polyubiquitination; down-regulation of protein polyubiquitinylation; down-regulation of protein polyubiquitylation
Parent terms: is a negative regulation of protein ubiquitination; is a regulation of protein polyubiquitination
Regulates: negatively regulates protein polyubiquitination
Child terms with annotated genes: negative regulation of protein K48-linked ubiquitination (2); negative regulation of protein K63-linked ubiquitination (3); negative regulation of protein linear polyubiquitination (1)
Aspect: biological process
Evidence codes: IEA electronic annotation

Genes annotated directly (2):
- STK33 (serine/threonine kinase 33): involved in, IEA
- TTC36 (tetratricopeptide repeat domain 36): involved in, IEA

Further genes annotated to more specific terms (6):
- CEP63 (centrosomal protein 63)
- GPS2 (G protein pathway suppressor 2)
- PLAA (phospholipase A2 activating protein)
- PPIA (peptidylprolyl isomerase A)
- STK4 (serine/threonine kinase 4)
- TRIM44 (tripartite motif containing 44)
